TENOFOVIR
Homo sapiens, DGIdb

Targets (14):
- ERVW-4 (endogenous retrovirus group W member 4): inhibitor; ChEMBL
- OCRL (OCRL inositol polyphosphate-5-phosphatase): PharmGKB
- AK4 (adenylate kinase 4): PharmGKB
- ABCC2 (ATP binding cassette subfamily C member 2): DTC
- SLC26A8 (solute carrier family 26 member 8): PharmGKB
- ABCC10 (ATP binding cassette subfamily C member 10): PharmGKB
- OCA2 (OCA2 melanosomal transmembrane protein): inhibitor; ChEMBL
- CYP2B6 (cytochrome P450 family 2 subfamily B member 6): PharmGKB
- ABCC1 (ATP binding cassette subfamily C member 1 (ABCC1 blood group)): DTC
- NME2 (NME/NM23 nucleoside diphosphate kinase 2): PharmGKB
- ABCG2 (ATP binding cassette subfamily G member 2 (JR blood group)): PharmGKB
- ABCC3 (ATP binding cassette subfamily C member 3): DTC
- AK2 (adenylate kinase 2): PharmGKB
- NME1 (NME/NM23 nucleoside diphosphate kinase 1): PharmGKB
